Organism: Homo sapiens
Source: miEAA, KEGG mature (part 1 of 2)

microRNAs (1852):
hsa-miR-671-5p, hsa-miR-6813-5p, hsa-miR-6842-5p, hsa-miR-3190-5p, hsa-miR-30b-5p, hsa-miR-885-3p, hsa-miR-6795-5p, hsa-miR-6838-5p, hsa-miR-551b-5p, hsa-miR-520d-5p, hsa-miR-3116, hsa-miR-6886-5p, hsa-miR-6754-3p, hsa-miR-6838-3p, hsa-miR-4756-3p, hsa-miR-92a-2-5p, hsa-miR-122-5p, hsa-miR-215-5p, hsa-miR-6873-5p, hsa-miR-5009-5p, hsa-miR-133b, hsa-miR-8068, hsa-miR-450b-3p, hsa-miR-762, hsa-miR-4723-3p,
hsa-miR-5011-5p, hsa-miR-1825, hsa-miR-5186, hsa-miR-3064-5p, hsa-miR-483-3p, hsa-miR-767-3p, hsa-miR-196a-5p, hsa-miR-6817-5p, hsa-miR-6500-5p, hsa-miR-6499-3p, hsa-miR-1908-5p, hsa-miR-3158-5p, hsa-miR-6800-5p, hsa-miR-576-3p, hsa-miR-4708-5p, hsa-miR-105-5p, hsa-miR-4668-3p, hsa-miR-1197, hsa-miR-6786-5p, hsa-miR-519c-3p, hsa-miR-3650, hsa-miR-493-5p, hsa-miR-454-3p, hsa-miR-6824-3p, hsa-miR-2115-3p,
hsa-miR-4710, hsa-miR-6844, hsa-miR-185-3p, hsa-miR-4646-5p, hsa-miR-6742-3p, hsa-miR-1185-2-3p, hsa-miR-378j, hsa-miR-4260, hsa-miR-7856-5p, hsa-miR-6732-5p, hsa-miR-224-3p, hsa-miR-5588-3p, hsa-miR-5693, hsa-miR-128-3p, hsa-miR-6882-3p, hsa-miR-3977, hsa-miR-6810-5p, hsa-miR-4763-3p, hsa-miR-520d-3p, hsa-miR-572, hsa-miR-299-5p, hsa-miR-4720-5p, hsa-miR-6850-3p, hsa-miR-4722-3p, hsa-miR-6875-3p,
hsa-miR-625-3p, hsa-miR-4642, hsa-miR-4654, hsa-miR-433-3p, hsa-miR-4474-3p, hsa-miR-556-3p, hsa-miR-3617-5p, hsa-miR-1911-3p, hsa-miR-500b-3p, hsa-miR-6860, hsa-miR-5195-3p, hsa-miR-1288-3p, hsa-miR-6764-3p, hsa-miR-6833-3p, hsa-miR-5683, hsa-miR-548ap-3p, hsa-miR-4764-3p, hsa-miR-4790-3p, hsa-miR-135b-3p, hsa-miR-4733-5p, hsa-miR-378c, hsa-miR-4433b-3p, hsa-miR-4275, hsa-miR-6856-3p, hsa-miR-301a-5p,
hsa-miR-34a-5p, hsa-miR-4531, hsa-miR-562, hsa-miR-491-3p, hsa-miR-7702, hsa-miR-7108-3p, hsa-miR-19a-3p, hsa-miR-548av-3p, hsa-miR-1248, hsa-miR-4446-5p, hsa-miR-3173-3p, hsa-miR-340-5p, hsa-miR-302d-3p, hsa-miR-4769-5p, hsa-miR-3606-5p, hsa-miR-4650-3p, hsa-miR-32-5p, hsa-miR-6501-3p, hsa-miR-6887-5p, hsa-miR-2682-3p, hsa-miR-6516-3p, hsa-miR-3184-5p, hsa-miR-4664-5p, hsa-miR-6740-3p, hsa-miR-7111-5p,
hsa-miR-6807-3p, hsa-miR-892c-3p, hsa-miR-106a-3p, hsa-miR-548am-5p, hsa-miR-541-5p, hsa-miR-508-5p, hsa-miR-3140-3p, hsa-miR-934, hsa-miR-7843-5p, hsa-miR-4652-3p, hsa-miR-410-3p, hsa-miR-200b-3p, hsa-miR-18b-3p, hsa-miR-1270, hsa-miR-378d, hsa-miR-6843-3p, hsa-miR-548ba, hsa-miR-888-3p, hsa-miR-548ac, hsa-miR-4671-3p, hsa-miR-518e-5p, hsa-miR-5692b, hsa-miR-4768-5p, hsa-miR-769-5p, hsa-miR-887-5p,
hsa-miR-520g-5p, hsa-miR-4678, hsa-miR-320e, hsa-miR-7852-3p, hsa-miR-4300, hsa-miR-1207-5p, hsa-miR-4529-5p, hsa-miR-619-3p, hsa-miR-618, hsa-miR-3192-5p, hsa-miR-3681-5p, hsa-miR-6819-5p, hsa-miR-4287, hsa-miR-17-5p, hsa-miR-3682-5p, hsa-miR-4724-3p, hsa-miR-6752-5p, hsa-miR-646, hsa-miR-5000-3p, hsa-miR-30c-1-3p, hsa-miR-4315, hsa-miR-6507-5p, hsa-miR-320b, hsa-miR-495-3p, hsa-miR-27a-5p,
hsa-miR-204-3p, hsa-miR-6749-3p, hsa-miR-1252-5p, hsa-miR-548y, hsa-miR-139-5p, hsa-miR-3165, hsa-miR-6866-3p, hsa-miR-8063, hsa-miR-4726-3p, hsa-miR-466, hsa-miR-8078, hsa-miR-577, hsa-miR-6888-3p, hsa-miR-6868-5p, hsa-miR-1266-3p, hsa-miR-4257, hsa-miR-24-3p, hsa-miR-4720-3p, hsa-miR-6787-5p, hsa-miR-6811-3p, hsa-miR-6507-3p, hsa-miR-6801-5p, hsa-miR-4784, hsa-miR-4796-3p, hsa-miR-4524b-3p,
hsa-miR-4716-3p, hsa-miR-518a-5p, hsa-miR-296-3p, hsa-miR-942-5p, hsa-miR-8084, hsa-miR-4653-5p, hsa-miR-6835-5p, hsa-miR-1305, hsa-miR-514b-5p, hsa-miR-3940-3p, hsa-miR-212-5p, hsa-miR-6799-5p, hsa-miR-9-3p, hsa-miR-6819-3p, hsa-miR-1253, hsa-miR-4266, hsa-miR-5190, hsa-miR-375-3p, hsa-miR-6733-5p, hsa-miR-6887-3p, hsa-miR-6734-3p, hsa-miR-4712-3p, hsa-miR-548ak, hsa-miR-6077, hsa-miR-153-3p,
hsa-miR-4712-5p, hsa-miR-302e, hsa-miR-6770-3p, hsa-miR-512-5p, hsa-miR-4680-3p, hsa-miR-548b-3p, hsa-miR-1285-5p, hsa-miR-4447, hsa-miR-6081, hsa-miR-4639-5p, hsa-miR-4688, hsa-miR-3652, hsa-miR-548d-3p, hsa-miR-4755-5p, hsa-miR-29b-3p, hsa-miR-6731-3p, hsa-miR-1283, hsa-miR-503-5p, hsa-miR-6732-3p, hsa-miR-4450, hsa-miR-4723-5p, hsa-miR-454-5p, hsa-miR-548aj-3p, hsa-miR-651-3p, hsa-miR-889-5p,
hsa-miR-5000-5p, hsa-miR-6755-5p, hsa-miR-541-3p, hsa-miR-4717-5p, hsa-miR-186-5p, hsa-miR-4804-3p, hsa-miR-421, hsa-miR-371a-5p, hsa-miR-448, hsa-miR-1234-3p, hsa-miR-211-3p, hsa-miR-1307-3p, hsa-miR-124-3p, hsa-miR-6889-3p, hsa-miR-2115-5p, hsa-miR-563, hsa-miR-545-5p, hsa-miR-374a-5p, hsa-miR-513a-5p, hsa-miR-15a-5p, hsa-miR-1304-5p, hsa-miR-5194, hsa-miR-134-3p, hsa-miR-8064, hsa-miR-4456,
hsa-miR-6747-3p, hsa-miR-7108-5p, hsa-miR-5590-3p, hsa-miR-1909-5p, hsa-miR-4265, hsa-miR-664b-5p, hsa-miR-223-3p, hsa-miR-564, hsa-miR-6788-5p, hsa-miR-4538, hsa-miR-3123, hsa-miR-933, hsa-miR-4645-5p, hsa-miR-5697, hsa-miR-6503-5p, hsa-miR-615-3p, hsa-miR-3183, hsa-miR-876-3p, hsa-miR-144-3p, hsa-miR-3185, hsa-miR-1260b, hsa-miR-5699-5p, hsa-miR-6792-5p, hsa-miR-27b-3p, hsa-miR-582-3p,
hsa-miR-3935, hsa-miR-223-5p, hsa-miR-4328, hsa-miR-186-3p, hsa-miR-3649, hsa-miR-6803-5p, hsa-miR-4999-5p, hsa-miR-335-3p, hsa-miR-4432, hsa-miR-2355-5p, hsa-miR-323b-5p, hsa-miR-526b-5p, hsa-miR-4310, hsa-miR-655-5p, hsa-miR-7161-3p, hsa-miR-199b-3p, hsa-miR-181b-3p, hsa-miR-7705, hsa-miR-1471, hsa-miR-1343-5p, hsa-miR-7110-5p, hsa-miR-3606-3p, hsa-miR-6802-5p, hsa-miR-4516, hsa-miR-4679,
hsa-miR-6847-5p, hsa-miR-6779-5p, hsa-miR-6771-5p, hsa-miR-522-3p, hsa-miR-515-5p, hsa-let-7d-5p, hsa-miR-28-3p, hsa-miR-3929, hsa-miR-548aa, hsa-miR-4650-5p, hsa-miR-302c-3p, hsa-miR-6809-3p, hsa-miR-4282, hsa-miR-499b-3p, hsa-miR-377-3p, hsa-miR-143-3p, hsa-miR-1272, hsa-miR-3941, hsa-miR-3155b, hsa-miR-1468-3p, hsa-miR-6750-5p, hsa-miR-663a, hsa-miR-2467-5p, hsa-miR-548aw, hsa-miR-9500,
hsa-miR-210-3p, hsa-miR-3659, hsa-miR-6730-3p, hsa-miR-3150a-3p, hsa-miR-6133, hsa-miR-4425, hsa-miR-3160-5p, hsa-miR-6500-3p, hsa-miR-33b-3p, hsa-miR-5571-5p, hsa-miR-5591-3p, hsa-miR-3616-5p, hsa-miR-6789-3p, hsa-miR-1247-3p, hsa-miR-4701-3p, hsa-miR-520b-3p, hsa-miR-152-3p, hsa-miR-3609, hsa-miR-3162-3p, hsa-miR-4736, hsa-miR-381-3p, hsa-miR-135a-5p, hsa-miR-3180, hsa-miR-6780a-5p, hsa-miR-4718,
hsa-miR-6736-3p, hsa-miR-30a-5p, hsa-miR-3194-5p, hsa-miR-7109-5p, hsa-miR-27a-3p, hsa-miR-346, hsa-miR-422a, hsa-miR-548ay-5p, hsa-miR-5582-5p, hsa-miR-6834-5p, hsa-miR-132-3p, hsa-miR-4325, hsa-miR-320a-3p, hsa-miR-4659b-3p, hsa-miR-28-5p, hsa-miR-6781-3p, hsa-let-7c-3p, hsa-miR-6753-3p, hsa-miR-6829-3p, hsa-miR-6891-3p, hsa-miR-141-3p, hsa-miR-877-3p, hsa-miR-328-3p, hsa-miR-548ay-3p, hsa-miR-6894-5p,
hsa-miR-3612, hsa-miR-100-3p, hsa-miR-4278, hsa-miR-7850-5p, hsa-miR-548e-3p, hsa-miR-378b, hsa-miR-1255b-5p, hsa-miR-100-5p, hsa-miR-613, hsa-miR-206, hsa-miR-329-3p, hsa-miR-5685, hsa-miR-1972, hsa-miR-513c-5p, hsa-miR-616-5p, hsa-miR-580-5p, hsa-miR-4502, hsa-miR-3153, hsa-miR-4768-3p, hsa-miR-376c-3p, hsa-miR-607, hsa-miR-148a-3p, hsa-miR-3678-5p, hsa-miR-5587-3p, hsa-miR-4302,
hsa-miR-449b-5p, hsa-miR-3189-5p, hsa-miR-6837-5p, hsa-miR-4747-5p, hsa-miR-6790-5p, hsa-miR-6865-3p, hsa-miR-3139, hsa-miR-6867-3p, hsa-let-7g-5p, hsa-miR-107, hsa-miR-3135b, hsa-miR-297, hsa-miR-496, hsa-miR-147a, hsa-miR-4672, hsa-miR-4668-5p, hsa-miR-130b-3p, hsa-miR-5092, hsa-miR-4772-3p, hsa-miR-3692-5p, hsa-miR-3942-3p, hsa-miR-770-5p, hsa-miR-200a-5p, hsa-miR-8085, hsa-miR-548k,
hsa-miR-455-5p, hsa-miR-6773-3p, hsa-miR-216b-3p, hsa-miR-485-3p, hsa-miR-379-3p, hsa-miR-6806-5p, hsa-miR-382-3p, hsa-miR-4435, hsa-miR-7154-5p, hsa-miR-584-5p, hsa-miR-642a-5p, hsa-miR-5088-3p, hsa-miR-4689, hsa-miR-518d-5p, hsa-miR-4789-5p, hsa-miR-3689d, hsa-miR-660-3p, hsa-miR-4507, hsa-miR-3686, hsa-miR-593-3p, hsa-miR-373-3p, hsa-miR-4635, hsa-miR-758-5p, hsa-miR-760, hsa-miR-4643,
hsa-miR-154-5p, hsa-miR-4691-3p, hsa-miR-376a-3p, hsa-miR-4468, hsa-miR-4677-3p, hsa-miR-122b-3p, hsa-let-7b-5p, hsa-miR-324-3p, hsa-miR-5094, hsa-miR-4705, hsa-miR-514a-5p, hsa-miR-6739-3p, hsa-miR-4776-5p, hsa-miR-5699-3p, hsa-miR-1245b-3p, hsa-miR-518c-3p, hsa-miR-4267, hsa-miR-5584-3p, hsa-miR-3145-5p, hsa-miR-606, hsa-miR-5692c, hsa-miR-548ah-5p, hsa-miR-5584-5p, hsa-miR-4640-5p, hsa-miR-6756-5p,
hsa-miR-875-3p, hsa-miR-193a-5p, hsa-miR-3657, hsa-miR-1236-3p, hsa-miR-4724-5p, hsa-miR-545-3p, hsa-miR-6715b-3p, hsa-miR-30c-2-3p, hsa-miR-30e-3p, hsa-miR-552-5p, hsa-miR-4632-5p, hsa-miR-3934-5p, hsa-miR-516a-5p, hsa-miR-4490, hsa-miR-6874-3p, hsa-miR-548h-3p, hsa-miR-5706, hsa-miR-4790-5p, hsa-miR-367-5p, hsa-miR-3150b-3p, hsa-miR-1297, hsa-miR-1238-3p, hsa-miR-589-3p, hsa-miR-4296, hsa-miR-3156-3p,
hsa-miR-4711-3p, hsa-miR-4272, hsa-miR-188-5p, hsa-miR-300, hsa-miR-6765-5p, hsa-miR-6769b-5p, hsa-miR-4511, hsa-miR-222-5p, hsa-miR-198, hsa-miR-6744-3p, hsa-miR-6818-5p, hsa-miR-6738-5p, hsa-miR-3613-3p, hsa-miR-4759, hsa-miR-1284, hsa-miR-98-3p, hsa-miR-5189-5p, hsa-miR-208a-3p, hsa-miR-570-5p, hsa-miR-193b-3p, hsa-miR-2682-5p, hsa-miR-922, hsa-miR-6079, hsa-miR-548au-5p, hsa-miR-3120-5p,
hsa-miR-205-3p, hsa-miR-362-3p, hsa-miR-331-5p, hsa-miR-3065-3p, hsa-miR-3124-3p, hsa-miR-22-5p, hsa-miR-383-5p, hsa-miR-661, hsa-miR-548a-5p, hsa-miR-4452, hsa-miR-6858-3p, hsa-miR-3976, hsa-miR-329-5p, hsa-miR-6857-5p, hsa-miR-181c-5p, hsa-miR-4641, hsa-miR-484, hsa-miR-556-5p, hsa-miR-548am-3p, hsa-miR-4253, hsa-miR-92b-3p, hsa-miR-6817-3p, hsa-miR-6768-3p, hsa-miR-6758-5p, hsa-miR-548p,
hsa-miR-345-3p, hsa-miR-3671, hsa-miR-3973, hsa-miR-6794-5p, hsa-miR-3924, hsa-miR-943, hsa-miR-1271-3p, hsa-miR-3147, hsa-miR-2116-5p, hsa-miR-2110, hsa-miR-6880-5p, hsa-miR-1294, hsa-miR-659-5p, hsa-miR-518f-5p, hsa-miR-548n, hsa-miR-4316, hsa-miR-645, hsa-miR-6728-3p, hsa-miR-4524a-5p, hsa-miR-633, hsa-miR-1257, hsa-miR-6891-5p, hsa-miR-6888-5p, hsa-miR-708-5p, hsa-miR-5703,
hsa-miR-4463, hsa-miR-5093, hsa-miR-3064-3p, hsa-miR-3912-5p, hsa-miR-4685-5p, hsa-miR-4726-5p, hsa-miR-574-3p, hsa-miR-802, hsa-miR-187-5p, hsa-miR-26b-5p, hsa-miR-574-5p, hsa-miR-5001-5p, hsa-miR-4270, hsa-miR-5002-3p, hsa-miR-331-3p, hsa-miR-190a-5p, hsa-miR-3175, hsa-miR-142-3p, hsa-miR-4318, hsa-miR-4715-3p, hsa-miR-30b-3p, hsa-miR-1265, hsa-miR-4656, hsa-miR-23a-3p, hsa-miR-216b-5p,
hsa-miR-1914-3p, hsa-miR-4297, hsa-miR-3120-3p, hsa-miR-133a-5p, hsa-miR-6516-5p, hsa-miR-5189-3p, hsa-miR-2276-3p, hsa-miR-581, hsa-miR-6883-5p, hsa-miR-4676-3p, hsa-miR-3191-5p, hsa-miR-4799-3p, hsa-miR-1244, hsa-miR-548ap-5p, hsa-miR-4517, hsa-miR-4690-3p, hsa-miR-582-5p, hsa-miR-8054, hsa-miR-5701, hsa-miR-1976, hsa-miR-129-2-3p, hsa-miR-32-3p, hsa-miR-378g, hsa-miR-548e-5p, hsa-miR-190b-5p,
hsa-miR-342-3p, hsa-miR-1281, hsa-miR-3187-5p, hsa-miR-4464, hsa-miR-216a-5p, hsa-miR-548at-3p, hsa-miR-2276-5p, hsa-miR-6124, hsa-miR-4289, hsa-miR-5572, hsa-miR-18a-3p, hsa-miR-938, hsa-miR-196b-5p, hsa-miR-5695, hsa-miR-3135a, hsa-miR-193b-5p, hsa-miR-935, hsa-miR-487b-5p, hsa-miR-3921, hsa-miR-1298-5p, hsa-miR-151a-5p, hsa-miR-4699-3p, hsa-miR-7112-3p, hsa-miR-7849-3p, hsa-miR-3156-5p,
hsa-miR-1262, hsa-miR-6088, hsa-miR-106a-5p, hsa-miR-1182, hsa-miR-4500, hsa-miR-3663-3p, hsa-miR-24-2-5p, hsa-miR-195-3p, hsa-miR-500a-3p, hsa-miR-4662b, hsa-miR-6740-5p, hsa-miR-5787, hsa-miR-548ag, hsa-miR-3940-5p, hsa-miR-4324, hsa-miR-548az-5p, hsa-miR-99b-5p, hsa-miR-3200-5p, hsa-miR-4638-5p, hsa-miR-548v, hsa-miR-7851-3p, hsa-miR-6808-5p, hsa-miR-4427, hsa-miR-374b-5p, hsa-miR-184,
hsa-miR-500a-5p, hsa-miR-5583-5p, hsa-miR-4772-5p, hsa-miR-500b-5p, hsa-miR-561-3p, hsa-miR-4691-5p, hsa-miR-4662a-5p, hsa-miR-5696, hsa-miR-615-5p, hsa-miR-8062, hsa-miR-2113, hsa-miR-4446-3p, hsa-miR-1296-5p, hsa-miR-525-5p, hsa-miR-4758-3p, hsa-miR-6884-3p, hsa-miR-3662, hsa-miR-4717-3p, hsa-let-7b-3p, hsa-miR-6715a-3p, hsa-miR-573, hsa-miR-1264, hsa-miR-424-5p, hsa-miR-4255, hsa-miR-6722-3p,
hsa-miR-3620-5p, hsa-miR-509-5p, hsa-miR-4782-5p, hsa-miR-516b-3p, hsa-miR-203a-3p, hsa-miR-510-3p, hsa-miR-1178-3p, hsa-miR-409-3p, hsa-miR-151b, hsa-miR-5580-3p, hsa-miR-4467, hsa-miR-4774-5p, hsa-miR-4658, hsa-miR-1207-3p, hsa-miR-6872-5p, hsa-miR-5688, hsa-miR-181c-3p, hsa-miR-6885-3p, hsa-miR-298, hsa-miR-4669, hsa-miR-548d-5p, hsa-miR-5681a, hsa-miR-4498, hsa-miR-5684, hsa-miR-504-3p,
hsa-miR-6777-3p, hsa-miR-5006-3p, hsa-miR-642b-3p, hsa-miR-548h-5p, hsa-miR-4277, hsa-miR-548x-3p, hsa-miR-21-5p, hsa-miR-122b-5p, hsa-miR-7854-3p, hsa-miR-302c-5p, hsa-miR-3149, hsa-miR-7107-3p, hsa-miR-501-5p, hsa-miR-4470, hsa-miR-7162-3p, hsa-miR-378a-5p, hsa-miR-363-5p, hsa-miR-3140-5p, hsa-miR-6726-5p, hsa-miR-3133, hsa-miR-6083, hsa-miR-654-5p, hsa-miR-548u, hsa-miR-1301-3p, hsa-miR-451a,
hsa-miR-3691-3p, hsa-miR-6760-5p, hsa-miR-29a-5p, hsa-miR-8079, hsa-miR-219b-3p, hsa-miR-548w, hsa-miR-5196-5p, hsa-miR-7-5p, hsa-miR-4421, hsa-miR-7156-5p, hsa-miR-4514, hsa-miR-4789-3p, hsa-miR-5087, hsa-miR-451b, hsa-miR-889-3p, hsa-miR-376b-3p, hsa-miR-4306, hsa-miR-139-3p, hsa-miR-3144-3p, hsa-miR-6735-5p, hsa-miR-4695-5p, hsa-miR-302a-3p, hsa-miR-29a-3p, hsa-miR-502-5p, hsa-miR-629-3p,
hsa-miR-1537-3p, hsa-miR-550a-3-5p, hsa-miR-4506, hsa-miR-26b-3p, hsa-miR-411-5p, hsa-miR-1910-3p, hsa-miR-5196-3p, hsa-miR-6849-3p, hsa-miR-429, hsa-miR-924, hsa-miR-4534, hsa-miR-2114-5p, hsa-miR-2861, hsa-miR-4263, hsa-miR-5191, hsa-miR-944, hsa-miR-495-5p, hsa-miR-6858-5p, hsa-let-7i-5p, hsa-miR-7109-3p, hsa-miR-1587, hsa-miR-4697-5p, hsa-miR-4633-3p, hsa-miR-543, hsa-miR-378a-3p,
hsa-miR-892c-5p, hsa-miR-6855-5p, hsa-miR-4732-3p, hsa-miR-4666a-3p, hsa-miR-3927-5p, hsa-miR-2909, hsa-miR-8083, hsa-miR-3121-5p, hsa-miR-1266-5p, hsa-miR-514a-3p, hsa-miR-1225-3p, hsa-miR-4505, hsa-miR-5589-3p, hsa-miR-3129-5p, hsa-miR-4692, hsa-miR-8058, hsa-miR-130b-5p, hsa-miR-30d-3p, hsa-miR-409-5p, hsa-miR-3160-3p, hsa-miR-3663-5p, hsa-miR-8077, hsa-miR-1268a, hsa-miR-103a-3p, hsa-miR-4709-5p,
hsa-miR-3187-3p, hsa-miR-6752-3p, hsa-miR-5586-3p, hsa-miR-148a-5p, hsa-miR-1267, hsa-miR-3180-3p, hsa-miR-33a-5p, hsa-miR-218-1-3p, hsa-miR-6072, hsa-miR-3618, hsa-miR-338-3p, hsa-miR-5692a, hsa-miR-378i, hsa-miR-4713-5p, hsa-miR-625-5p, hsa-miR-218-5p, hsa-miR-1200, hsa-miR-3619-3p, hsa-miR-6841-5p, hsa-miR-4753-5p, hsa-miR-142-5p, hsa-miR-153-5p, hsa-miR-1228-3p, hsa-miR-138-5p, hsa-miR-6746-5p,
hsa-miR-3152-3p, hsa-miR-4492, hsa-miR-670-3p, hsa-miR-133a-3p, hsa-miR-7-2-3p, hsa-miR-9-5p, hsa-miR-23a-5p, hsa-miR-6514-3p, hsa-miR-544b, hsa-miR-7151-5p, hsa-miR-1185-1-3p, hsa-miR-3922-5p, hsa-miR-6883-3p, hsa-miR-550b-2-5p, hsa-miR-5193, hsa-miR-6727-3p, hsa-miR-5700, hsa-miR-6829-5p, hsa-miR-6757-3p, hsa-miR-339-5p, hsa-miR-345-5p, hsa-miR-4314, hsa-miR-600, hsa-miR-590-3p, hsa-miR-6848-3p,
hsa-miR-1908-3p, hsa-miR-3168, hsa-miR-34a-3p, hsa-miR-4742-3p, hsa-miR-548j-5p, hsa-miR-4682, hsa-miR-216a-3p, hsa-miR-302a-5p, hsa-miR-6758-3p, hsa-miR-6882-5p, hsa-miR-3648, hsa-miR-6832-3p, hsa-miR-4731-5p, hsa-miR-2054, hsa-miR-936, hsa-miR-665, hsa-miR-199a-3p, hsa-miR-498-5p, hsa-miR-548t-5p, hsa-miR-3679-3p, hsa-miR-151a-3p, hsa-miR-224-5p, hsa-miR-580-3p, hsa-miR-4533, hsa-miR-920,
hsa-miR-183-5p, hsa-miR-1915-3p, hsa-miR-3915, hsa-miR-3689c, hsa-miR-6751-5p, hsa-miR-4694-3p, hsa-miR-4646-3p, hsa-miR-513b-5p, hsa-miR-624-5p, hsa-miR-4510, hsa-miR-6736-5p, hsa-miR-2467-3p, hsa-miR-4715-5p, hsa-miR-622, hsa-miR-6881-3p, hsa-miR-526b-3p, hsa-miR-630, hsa-miR-200c-5p, hsa-miR-5003-3p, hsa-miR-361-3p, hsa-miR-548bb-5p, hsa-miR-4765, hsa-miR-6789-5p, hsa-miR-6803-3p, hsa-miR-323a-5p

microRNA set: Gastric cancer
